# regulation of inhibitory synapse assembly (GO:1905702)

Organism: Homo sapiens
Source: miEAA, GO Annotations indirect mature

microRNAs (24):
hsa-miR-342-3p, hsa-miR-6825-5p, hsa-miR-4667-5p, hsa-miR-8089, hsa-miR-1343-5p, hsa-miR-3150a-3p, hsa-miR-661, hsa-miR-6763-5p, hsa-miR-361-5p, hsa-miR-8485, hsa-miR-920, hsa-miR-3175, hsa-miR-574-3p, hsa-miR-5591-5p, hsa-miR-572, hsa-miR-4700-5p, hsa-miR-10a-5p, hsa-miR-4487, hsa-miR-192-5p, hsa-miR-939-5p, hsa-miR-6852-5p, hsa-miR-6726-5p, hsa-miR-4300, hsa-miR-6736-3p
